Disease: inflammatory myofibroblastic tumor
Species: Homo sapiens
Database: Alliance of Genome Resources disease annotations
Description: A mesenchymal cell neoplasm that has material basis in myofibroblastic cells admixed with inflammatory cells.
Identifier: DOID:0050905
Synonyms: myofibroblastic tumor
Parent terms: is a mesenchymal cell neoplasm
Evidence codes: IAGP association of genotype and phenotype

Associated genes (1):
- RANBP2 (RAN binding protein 2): implicated, IAGP PMID:12661011
